Organism: Homo sapiens
Source: Enrichr library Azimuth 2023
Set type: marker genes of a cell type
Resource: https://azimuth.hubmapconsortium.org/

Genes (9):
- ADGRV1 (adhesion G protein-coupled receptor V1)
- AQP4 (aquaporin 4)
- ARHGAP24 (Rho GTPase activating protein 24)
- COL5A3 (collagen type V alpha 3 chain)
- CST3 (cystatin C)
- GPC5 (glypican 5)
- HPSE2 (heparanase 2 (inactive))
- OBI1 (ORC ubiquitin ligase 1)
- SLC1A3 (solute carrier family 1 member 3)

Gene list: Motor Cortex-subclass-Astrocyte
